Gene set: nephritis
Species: Homo sapiens
Database: Harmonizome dataset GeneRIF Biological Term Annotations
Set type: biological term
Association: gene-biological term associations from literature-supported statements describing functions of genes
Measurement: association by literature curation

Genes (144):
GAS6, SERPINE1, LGALS8, TRAF2, RXRA, MTMR3, TNIP1, AGER, TBX21, CD40, DNASE1, TLR9, ICOS, CD4, IFNG, MPO, CRP, CXCL13, NOS3, RIPK1, MIR638, TRADD, FCGR3B, MMP2, CLEC4E,
S100A8, BSG, VDR, IL1RN, HGF, MIR146A, TNFRSF4, NOS2, RIGI, MYH9, CCR5, PTGS1, MT1A, CD46, VEGFA, IL10RA, MET, TNFRSF10A, HLA-DRB1, CXCL10, PLAU, IL10, PLAUR, FASLG, CD209,
IKZF1, TNFSF13B, C3, LGALS3, CDKN2A, IL18BP, FCGR2A, IL22, ANKRD1, VIM, CCL2, ACE, ICOSLG, SELE, HLA-DQA1, MIR198, APOL1, MT2A, TNFSF10, PDCD5, MMP9, NPHS2, FCGR2B, PGM1, IFNA1,
FLT1, TNFRSF12A, CSF1, GATA3, IL6, ILK, C3AR1, IL18, TRAP1, CD40LG, MS4A1, CXCR5, FAN1, CASP3, FGB, NLRP1, ORM1, IL20, CXCR3, S100A9, PDGFD, NFE2L2, AIF1, ANXA1, VCAM1,
C1GALT1, NRP1, NPHS1, C4A, ICAM1, SPP1, TNFRSF13B, MTHFR, TNFSF4, CFH, RARRES2, IRF5, STAT4, AKT1, MIR221, CMKLR1, IL2RA, CDKN1A, CCL5, HMGB1, PPARG, NOS1, LCN2, KLK1, IL17A,
PDCD1, ANXA2, ZBP1, C4B, TNFSF12, ENO1, GREM1, BAX, SELP, MX1, DUSP1, TNF, MIR222, TNFSF13, HLA-DQB1, FCGR3A, PTGS2, FOXP3, HAMP
